neuronal ceroid lipofuscinosis 6B
Xenopus tropicalis, Alliance of Genome Resources disease annotations

A neuronal ceroid lipofuscinosis that is characterized by adult-onset of progressive myoclonus epilepsy, ataxia, loss of motor function, dysarthria, progressive dementia, and progressive cerebral and cerebellar atrophy on brain imaging and has material basis in homozygous or compound heterozygous mutation in the CLN6 gene on chromosome 15q23.

Identifier: DOID:0110730
Synonyms: CEROID LIPOFUSCINOSIS, NEURONAL, 6B (KUFS TYPE); CLN4A; CLN6B; neuronal ceroid lipofuscinosis 4A; neuronal ceroid lipofuscinosis 4A (Kufs type), autosomal recessive; neuronal ceroid lipofuscinosis 4A, autosomal recessive
Parent terms: is a autosomal recessive disease; is a neuronal ceroid lipofuscinosis
Evidence codes: IEA electronic annotation

Associated genes (1):
- cln6 (CLN6, transmembrane ER protein): implicated via orthology, IEA based on CLN6 (Hsa)
